Organism: Danio rerio
Source: FishEnrichr library Phenotype GeneRIF Predicted zscore
Set type: genes predicted for the term from their co-expression with genes already linked to it

Genes (98):
- cdh2 (cadherin 2, type 1, N-cadherin (neuronal))
- vgll4b (vestigial-like family member 4b)
- tspan36 (tetraspanin 36)
- tnfrsf1a (tumor necrosis factor receptor superfamily, member 1a)
- msna (moesin a)
- angptl2b (angiopoietin like 2b)
- jdp2b (Jun dimerization protein 2b)
- mef2ca (myocyte enhancer factor 2ca)
- spry4 (sprouty homolog 4 (Drosophila))
- tbx20 (T-box transcription factor 20)
- zeb1b (zinc finger E-box binding homeobox 1b)
- il6st (interleukin 6 cytokine family signal transduce)
- lama5 (laminin subunit alpha 5)
- gna12a (G protein subunit alpha 12a)
- tgfb3 (transforming growth factor, beta 3)
- ltbp3 (latent transforming growth factor beta binding protein 3)
- myo1cb (myosin Ic, paralog b)
- nppa (natriuretic peptide A)
- igf2b (insulin like growth factor 2b)
- mcamb (melanoma cell adhesion molecule b)
- rock2a (rho-associated, coiled-coil containing protein kinase 2a)
- tie1 (tyrosine kinase with immunoglobulin-like and EGF-like domains 1)
- ahr2 (aryl hydrocarbon receptor 2)
- gata5 (GATA binding protein 5)
- macf1a (microtubule actin crosslinking factor 1a)
- srgap2 (SLIT-ROBO Rho GTPase activating protein 2)
- vegfaa (vascular endothelial growth factor Aa)
- heg1 (heart development protein with EGF like domains 1)
- sdc4 (syndecan 4)
- lrrc39 (leucine rich repeat containing 39)
- slit3 (slit homolog 3 (Drosophila))
- nrarpa (NOTCH regulated ankyrin repeat protein a)
- ghrb (growth hormone receptor b)
- trpv4 (transient receptor potential cation channel, subfamily V, member 4)
- dysf (dysferlin, limb girdle muscular dystrophy 2B (autosomal recessive))
- tbx18 (T-box transcription factor 18)
- lyve1b (lymphatic vessel endothelial hyaluronic receptor 1b)
- cav1 (caveolin 1)
- hspb11 (heat shock protein, alpha-crystallin-related, b11)
- gas6 (growth arrest specific 6)
- foxo4 (forkhead box O4)
- flncb (filamin C, gamma b (actin binding protein 280))
- jam3b (junctional adhesion molecule 3b)
- qkia (QKI, KH domain containing, RNA binding a)
- zeb2a (zinc finger E-box binding homeobox 2a)
- lrp5 (low density lipoprotein receptor-related protein 5)
- popdc2 (popeye domain cAMP effector 2)
- ppp2r3a (protein phosphatase 2, regulatory subunit B'', alpha)
- mafba (MAF bZIP transcription factor Ba)
- tgfb2 (transforming growth factor, beta 2)
- slc7a7 (solute carrier family 7 member 7)
- cdh5 (cadherin 5)
- fbn3 (fibrillin 3)
- tnnt2a (troponin T type 2a (cardiac))
- ednraa (endothelin receptor type Aa)
- hspb7 (heat shock protein family B (small) member 7)
- myo18ab (myosin XVIIIA b)
- rap1b (RAP1B, member of RAS oncogene family)
- klf6a (KLF transcription factor 6a)
- itgb1a (integrin subunit beta 1a)
- myo1ea (myosin IEa)
- egfl7 (EGF like domain multiple 7)
- vclb (vinculin b)
- p4ha2 (procollagen-proline, 2-oxoglutarate 4-dioxygenase (proline 4-hydroxylase), alpha polypeptide 2)
- sele (selectin E)
- foxc1b (forkhead box C1b)
- aqp8a.1 (aquaporin 8a, tandem duplicate 1)
- gpib (glucose-6-phosphate isomerase b)
- gata4 (GATA binding protein 4)
- hspa12b (heat shock protein family A (Hsp70) member 12B)
- msrb3 (methionine sulfoxide reductase B3)
- mvp (major vault protein)
- dtnba (dystrobrevin, beta a)
- urp1 (urotensin-related peptide 1)
- tmem88a (transmembrane protein 88 a)
- rhoua (ras homolog family member Ua)
- flt1 (fms related receptor tyrosine kinase 1)
- csf3a (colony stimulating factor 3 (granulocyte) a)
- meis1b (Meis homeobox 1 b)
- dusp6 (dual specificity phosphatase 6)
- kcnh6a (potassium voltage-gated channel subfamily H member 6a)
- mylk3 (myosin light chain kinase 3)
- nppb (natriuretic peptide B)
- rnf207b (ring finger protein 207b)
- bmp10 (bone morphogenetic protein 10)
- fosl2 (FOS like 2, AP-1 transcription factor subunit)
- tbx5a (T-box transcription factor 5a)
- csrnp1a (cysteine and serine rich nuclear protein 1a)
- myh10 (myosin, heavy chain 10, non-muscle)
- etsrp (ETS1-related protein)
- kank2 (KN motif and ankyrin repeat domains 2)
- timp2a (TIMP metallopeptidase inhibitor 2a)
- kdrl (kinase insert domain receptor like)
- cmlc1 (cardiac myosin light chain-1)
- kdr (kinase insert domain receptor (a type III receptor tyrosine kinase))
- notch1b (notch receptor 1b)
- tcf21 (transcription factor 21)
- adgra2 (adhesion G protein-coupled receptor A2)

Set: cardiac ventricle morphogenesis
